metal resistance: increased (disodium selenite)
Saccharomyces cerevisiae S288C, Saccharomyces Genome Database phenotype annotations

Parent terms: is a metal resistance: increased

Genes whose perturbation gives this phenotype (3):
- YCF1 (ATP-binding cassette glutathione S-conjugate transporter YCF1): null, classical genetics PMID:10844656
- GLR1 (glutathione-disulfide reductase GLR1): overexpression, classical genetics PMID:10844656
- SSU1 (Ssu1p): overexpression, classical genetics PMID:10844656
